microRNA set: positive regulation of peptidyl-tyrosine autophosphorylation
Species: Homo sapiens
Database: miEAA, miRPathDB GO Biological process mature

microRNAs (1):
hsa-miR-203a-3p
